microRNA set: NPPA-AS1
Species: Homo sapiens
Database: miEAA, NPInter precursor

microRNAs (1):
hsa-mir-320a
